# Hemianopsia

Organism: Homo sapiens
Source: Rat Genome Database disease ontology annotations
Evidence codes: IAGP association of genotype and phenotype

Partial or complete loss of vision in one half of the visual field(s) of one or both eyes. Subtypes include altitudinal hemianopsia, characterized by a visual defect above or below the horizontal meridian of the visual field. Homonymous hemianopsia refers to a visual defect that affects both eyes equally, and occurs either to the left or right of the midline of the visual field. Binasal hemianopsia consists of loss of vision in the nasal hemifields of both eyes. Bitemporal hemianopsia is the bilateral loss of vision in the temporal fields. Quadrantanopsia refers to loss of vision in one quarter of the visual field in one or both eyes.

Genes annotated directly (3):
- PUS7 (pseudouridine synthase 7): IAGP from ClinVar PMID:25741868
- TAFAZZIN (tafazzin, phospholipid-lysophospholipid transacylase): IAGP from ClinVar PMID:25741868
- TANC2 (tetratricopeptide repeat, ankyrin repeat and coiled-coil containing 2): IAGP from ClinVar PMID:25741868

Identifier: DOID:9007776
Synonyms: Altidudinal Hemianopia; Altidudinal Hemianopias; Altitudinal Hemianopsia; Altitudinal Hemianopsias; Binasal Hemianopia; Binasal Hemianopias
Parent terms: is a blindness; is a Vision Disorders
